regulation of cardiac muscle cell differentiation (GO:2000725)
Danio rerio, FishEnrichr library GO Biological Process GeneRIF

Set type: genes linked to the term through PubMed papers that mention both

Genes (11):
- ddx39ab (DExD-box helicase 39Ab)
- fosl2 (FOS like 2, AP-1 transcription factor subunit)
- kdm6ba (lysine demethylase 6Ba)
- kdm6bb (lysine demethylase 6B b)
- nkx2-5 (NK2 homeobox 5)
- notch1a (notch receptor 1a)
- qkia (QKI, KH domain containing, RNA binding a)
- serpine1 (serpin peptidase inhibitor, clade E (nexin, plasminogen activator inhibitor type 1), member 1)
- smad4a (SMAD family member 4a)
- tbx5a (T-box transcription factor 5a)
- tpm3 (tropomyosin 3)
